Gene set: lnx1
Organism: Homo sapiens
Source: Harmonizome dataset GeneRIF Biological Term Annotations
Set type: biological term
Association: gene-biological term associations from literature-supported statements describing functions of genes
Measurement: association by literature curation
ligand of numb-protein X 1, E3 ubiquitin protein ligase. This gene encodes a membrane-bound protein that is involved in signal transduction and protein interactions. The encoded product is an E3 ubiquitin-protein ligase, which mediates ubiquitination and subsequent proteasomal degradation of proteins containing phosphotyrosine binding (PTB) domains. This protein may play an important role in tumorogenesis. Alternatively spliced transcript variants encoding distinct isoforms have been described. A pseudogene, which is located on chromosome 17, has been identified for this gene. [provided by RefSeq, Jul 2008] (NCBI Entrez Gene Database, 84708)

Genes (5):
- NUMBL (NUMB like endocytic adaptor protein)
- LNX2 (ligand of numb-protein X 2)
- CD8A (CD8 subunit alpha)
- CSK (C-terminal Src kinase)
- LNX1 (ligand of numb-protein X 1)
